phenyl
Homo sapiens, Harmonizome dataset GeneRIF Biological Term Annotations

Set type: biological term
Association: gene-biological term associations from literature-supported statements describing functions of genes
Measurement: association by literature curation

Genes (7):
CD1D, ESR1, HMOX1, HSD3B1, PFKP, SNCA, TGM2
